regulation of fibrinolysis
Homo sapiens, Harmonizome dataset GO Biological Process Annotations 2025

Any process that modulates the frequency, rate or extent of fibrinolysis, an ongoing process that solubilizes fibrin, resulting in the removal of small blood clots. (Gene Ontology, GO_0051917)

Link: http://amigo.geneontology.org/amigo/term/GO:0051917
Set type: biological process
Association: gene-biological process associations from curated gene annotations
Measurement: association by literature curation

Genes (17):
SERPINE1 VTN USF1 PLAUR PLG SERPINF2 THBD THBS1 ZNF160 KLKB1 GLMN SLC48A1 PLAU PLAT TTF2 F12 APOH
